Organism: Homo sapiens
Source: Enrichr library Rummagene signatures
Set type: gene sets mined from supplementary tables of open-access papers
Resource: https://rummagene.com/

Labelled down (33):
- ACOT11 (acyl-CoA thioesterase 11)
- ARHGAP11A (Rho GTPase activating protein 11A)
- ATXN2 (ataxin 2)
- CAMK2G (calcium/calmodulin dependent protein kinase II gamma)
- CR1 (complement C3b/C4b receptor 1 (Knops blood group))
- CR1L (complement C3b/C4b receptor 1 like)
- DAPK2 (death associated protein kinase 2)
- DHX16 (DEAH-box helicase 16)
- DLG4 (discs large MAGUK scaffold protein 4)
- EPN2 (epsin 2)
- GBF1 (golgi brefeldin A resistant guanine nucleotide exchange factor 1)
- IQCN (IQ motif containing N)
- KIAA0319L (KIAA0319 like)
- KIF13B (kinesin family member 13B)
- LHX4 (LIM homeobox 4)
- LRRN1 (leucine rich repeat neuronal 1)
- MICAL2 (microtubule associated monooxygenase, calponin and LIM domain containing 2)
- MYH11 (myosin heavy chain 11)
- NR6A1 (nuclear receptor subfamily 6 group A member 1)
- OSBP2 (oxysterol binding protein 2)
- OTX1 (orthodenticle homeobox 1)
- POGZ (pogo transposable element derived with ZNF domain)
- R3HDM2 (R3H domain containing 2)
- RNF40 (ring finger protein 40)
- SLC25A34 (solute carrier family 25 member 34)
- SYNE1 (spectrin repeat containing nuclear envelope protein 1)
- SYNE2 (spectrin repeat containing nuclear envelope protein 2)
- TAF15 (TATA-box binding protein associated factor 15)
- TNRC6B (trinucleotide repeat containing adaptor 6B)
- VCL (vinculin)
- ZBTB7C (zinc finger and BTB domain containing 7C)
- ZNF445 (zinc finger protein 445)
- ZNF880 (zinc finger protein 880)

Gene list: PMC9473489-CTM2-12-e990-s010.xlsx-five Down DEGs list-Unnamed 12
Study: PMC9473489
